Organism: Danio rerio
Source: ZFIN single-gene phenotypes, by affected structure or process
Aspect: biological process

Genes whose perturbation gives this phenotype (2):
- h2az2b (H2A.Z variant histone 2b): (increased occurrence) WT + MO1-h2az2b ZDB-PUB-171104-2
- hells (helicase, lymphoid specific): (decreased occurrence) WT + MO3-hells ZDB-PUB-170214-92

Further genes annotated to more specific terms (4):
- cnr1 (cannabinoid receptor 1)
- cnr2 (cannabinoid receptor 2)
- prmt5 (protein arginine methyltransferase 5)
- setdb2 (SET domain bifurcated histone lysine methyltransferase 2)

Phenotype: macromolecule methylation
The covalent attachment of a methyl residue to one or more monomeric units in a polypeptide, polynucleotide, polysaccharide, or other biological macromolecule.
Identifier: GO:0043414
Parent terms: is a methylation; is a macromolecule modification
Child terms with annotated genes: protein methylation (4)
